microRNA set: CDK5R1
Species: Homo sapiens
Database: miEAA, miRTarBase mature

microRNAs (25):
- hsa-miR-548ap-3p
- hsa-miR-92a-3p
- hsa-miR-186-5p
- hsa-miR-6507-5p
- hsa-miR-25-3p
- hsa-miR-548aa
- hsa-miR-548v
- hsa-miR-548z
- hsa-miR-548ac
- hsa-miR-367-3p
- hsa-miR-7703
- hsa-miR-548bb-3p
- hsa-miR-4325
- hsa-miR-26b-5p
- hsa-miR-5587-5p
- hsa-miR-133b
- hsa-miR-92b-3p
- hsa-miR-548t-3p
- hsa-miR-1207-5p
- hsa-miR-548d-3p
- hsa-miR-32-5p
- hsa-miR-196b-5p
- hsa-miR-548h-3p
- hsa-miR-133a-3p
- hsa-miR-363-3p
